Organism: Drosophila melanogaster
Source: FlyBase phenotype annotations (phenotypic class, or the anatomical structure affected)

Genes whose perturbation gives this phenotype (11):
- abd-A (abdominal A): abd-A<MX1> (ectopic) PMID:19799999; abd-A<MX1> (ectopic) PMID:15580266
- Abd-B (Abdominal B): Abd-B<unspecified> (ectopic) PMID:15580266
- CycA (Cyclin A): CycA<3> PMID:15580266; CycA<3> PMID:10837130
- CycE (Cyclin E): CycE<B29-25l> PMID:23979936; CycE<10.73> PMID:23979936; CycE<AR95> PMID:15580266
- exd (extradenticle): exd<B108> (ectopic) PMID:19799999
- hth (homothorax): hth<Meis1-P2> (ectopic) PMID:19799999
- mira (miranda): mira<RR127> PMID:10903176; mira<L44> PMID:10903176
- pbl (pebble): pbl<3> PMID:10837130
- pros (prospero): pros<I13> PMID:10903176; pros<17> PMID:11412028; pros<m4> PMID:10903176; 1 more
- stg (string): stg<2> PMID:10837130
- svp (seven up): svp<1> PMID:16396905

Phenotype: thoracic neuroblast NB6-4
Neuroblast NB6-4 found in a thoracic segment. Its first division produces a daughter cell that generates only glia and a daughter cell that produces ganglion mother cells that give rise to neurons (Akiyama-Oda et al., 1999). It dies in late embryogenesis (Lacin and Truman, 2016).
Identifier: FBbt:00001400
Synonyms: NB6-4T; neuroblast NB6-4 of thoracic segment; neuroblast NB6-4 of thorax; T1-T3 neuroblast NB6-4; thoracic neuroblast NB6-4
Parent terms: is a neuroblast NB6-4; is a thoracic neuroblast; is a type I neuroglioblast
